# Kallmann syndrome, type 3, recessive

Organism: Homo sapiens
Source: DisGeNET, curated associations
Class: Disease or Syndrome

Associated genes (6):
- FGF8 (fibroblast growth factor 8): score 0.30; CTD; 0 papers
- FGFR1 (fibroblast growth factor receptor 1): score 0.30; CTD; 0 papers
- ANOS1 (anosmin 1): score 0.30; CTD; 0 papers
- CHD7 (chromodomain helicase DNA binding protein 7): score 0.30; CTD; 0 papers
- PROK2 (prokineticin 2): score 0.30; CTD; 0 papers
- PROKR2 (prokineticin receptor 2): score 0.30; CTD; 0 papers

UMLS: C2930927
